Oryza sativa Japonica Group: curated Gene Ontology annotations (part 6 of 13)
Source: UniProt-GOA
Evidence codes: EXP inferred from experiment; IC inferred by curator; IDA direct assay; IEP expression pattern; IGC genomic context; IGI genetic interaction; IMP mutant phenotype; IPI physical interaction; ISO sequence orthology; ISS sequence or structural similarity; NAS non-traceable author statement; RCA reviewed computational analysis; TAS traceable author statement

sphingolipid biosynthetic process (biological process, GO:0030148)
- Os06g0226950 (aldehyde oxygenase (deformylating)): involved in, IDA PMID:17609219

sphingolipid metabolic process (biological process, GO:0006665)
- Os06g0226950: involved in, IDA PMID:17609219

stamen formation (biological process, GO:0048455)
- MADS6: involved in, IMP PMID:19820190; involved in, IMP PMID:9820190

starch biosynthetic process (biological process, GO:0019252)
- FLO6: involved in, IMP PMID:24456533
- SS1: involved in, IMP PMID:21417378
- MADS29: involved in, IMP PMID:22408076
- AGPL2 (Glucose-1-phosphate adenylyltransferase large subunit 2, cytosolic): involved in, IMP PMID:24747952; involved in, IMP PMID:17406793
- SSIIIA: involved in, IMP PMID:21417378; involved in, IMP PMID:17586688

starch catabolic process (biological process, GO:0005983)
- AMY1.6 (Alpha-amylase isozyme 3B): involved in, ISS PMID:1714318
- AMY1.1 (Alpha-amylase): involved in, IEP PMID:2102847; involved in, IEP PMID:2370848; involved in, ISS PMID:2370848
- ISA2: involved in, IDA PMID:16953433
- ISA1: involved in, IDA PMID:10333591
- AMY1.7 (Alpha-amylase isozyme 3C): involved in, ISS PMID:1714318
- AMY1.3 (Alpha-amylase isozyme 3D): involved in, IEP PMID:2263460; involved in, IEP PMID:2370848; involved in, ISS PMID:2263460
- AMY1.2 (Alpha-amylase isozyme 3A): involved in, ISS PMID:1714318
- AMY1.4 (Alpha-amylase isozyme 3E): involved in, ISS PMID:2263460
- ISA3: involved in, IDA PMID:21551159

starch metabolic process (biological process, GO:0005982)
- Wx (Waxy): involved in, IEP PMID:9718725
- SBE1 (1,4-alpha-glucan-branching enzyme, chloroplastic/amyloplastic): involved in, ISS PMID:8455548
- wx (Starch synthase catalytic domain-containing protein): involved in, IEP PMID:9747848; involved in, IEP PMID:10480395
- ESV1: involved in, IMP PMID:34367195
- AGPS2 (Glucose-1-phosphate adenylyltransferase small subunit 2, chloroplastic/amyloplastic/cytosolic): involved in, IEP PMID:2545704; involved in, IEP PMID:1847888

stem cell population maintenance (biological process, GO:0019827)
- PHN1: involved in, IMP PMID:12000455

stem vascular tissue pattern formation (biological process, GO:0010222)
- NAL1: involved in, IMP PMID:18562767

strigolactone biosynthetic process (biological process, GO:1901601)
- D27: involved in, IDA PMID:22422982; involved in, IMP PMID:19470589
- CCD8B: involved in, IMP PMID:18690207
- CCD7: involved in, IDA PMID:22422982
- D14: involved in, IMP PMID:19542179

suberin biosynthetic process (biological process, GO:0010345)
- RCN1: involved in, IEP PMID:25041515

sucrose catabolic process (biological process, GO:0005987)
- AMY1.6: involved in, ISS PMID:1714318
- AMY1.1: involved in, IEP PMID:2102847; involved in, IEP PMID:2370848; involved in, ISS PMID:2370848
- CINV1: involved in, IMP PMID:18317796
- AMY1.7: involved in, ISS PMID:1714318
- AMY1.3: involved in, IEP PMID:2263460; involved in, IEP PMID:2370848; involved in, ISS PMID:2263460
- AMY1.2: involved in, ISS PMID:1714318
- AMY1.4: involved in, ISS PMID:2263460
- NIN1 (Neutral/alkaline invertase 1, mitochondrial): involved in, IDA PMID:17086397

sucrose transport (biological process, GO:0015770)
- SUT1: involved in, IDA PMID:19965875
- SWEET14 (Bidirectional sugar transporter SWEET14): involved in, IDA PMID:22157085
- SWEET11: involved in, IDA PMID:22157085
- SUT5: involved in, IDA PMID:19965875

symbiont entry into host cell (biological process, GO:0046718)
- GLO5: involved in, ISS
- GLO3: involved in, ISS
- GLO4: involved in, ISS
- GLO1: involved in, IPI with UniProtKB:Q85439 in interaction with taxon 142804 PMID:17174956
- GLO2: involved in, ISS

synaptonemal complex assembly (biological process, GO:0007130)
- DMC1A: involved in, IMP PMID:26960731
- DMC1B: involved in, IMP PMID:26960731

tRNA methylation (biological process, GO:0030488)
- TRM13: involved in, IDA PMID:28369540

tRNA wobble uridine modification (biological process, GO:0002098)
- KTI12: involved in, IGI with UniProtKB:P34253 PMID:25518926

ta-siRNA processing (biological process, GO:0010267)
- DCL4: involved in, IDA PMID:17905898

telomere maintenance (biological process, GO:0000723)
- KU70: involved in, IMP PMID:19923234

thermospermine catabolic process (biological process, GO:1903602)
- PAO3: involved in, IDA PMID:21796433
- PAO4: involved in, IDA PMID:21796433
- PAO7: involved in, IDA PMID:24634478
- PAO1: involved in, IDA PMID:24105034
- PAO5: involved in, IDA PMID:21796433

thylakoid membrane organization (biological process, GO:0010027)
- YL1: involved in, IMP PMID:27585744

transcription elongation-coupled chromatin remodeling (biological process, GO:0140673)
- GCN5: involved in, IDA PMID:28487409

transcription initiation-coupled chromatin remodeling (biological process, GO:0045815)
- JMJ705: involved in, IDA PMID:24280387
- JMJ706: involved in, IMP PMID:18765808

translational initiation (biological process, GO:0006413)
- eIF4E: involved in, ISS

transmembrane transport (biological process, GO:0055085)
- ABCC13 (ABC transporter C family member 13): involved in, IMP PMID:19370321

transposable element silencing by siRNA-mediated DNA methylation (biological process, GO:0141010)
- CMT3 (DNA (cytosine-5)-methyltransferase CMT3): involved in, IMP PMID:26243209

trehalose biosynthetic process (biological process, GO:0005992)
- TPP2 (Tripeptidyl-peptidase 2): involved in, IDA PMID:17257172
- TPP1: involved in, IDA PMID:17257172

tricarboxylic acid cycle (biological process, GO:0006099)
- LOC_Os01g55540: involved in, ISS PMID:9039500

triglyceride biosynthetic process (biological process, GO:0019432)
- DGAT1-2 (Diacylglycerol O-acyltransferase 1-2): involved in, ISS
- DGAT1-1 (Diacylglycerol O-acyltransferase 1-1): involved in, ISS

triose phosphate transmembrane transport (biological process, GO:0035436)
- PPT3: involved in, IDA PMID:17981875
- PPT2: involved in, IDA PMID:17981875
- PPT1: involved in, IDA PMID:17981875

tyramine biosynthetic process (biological process, GO:1901695)
- TYDC (Tyrosine decarboxylase): involved in, IDA PMID:17763868

unidimensional cell growth (biological process, GO:0009826)
- IBH1: involved in, IMP PMID:20009022
- BLE3: involved in, IMP PMID:16808934
- CKI1: involved in, IMP PMID:14535884
- LOC_Os09g07294: involved in, ISS
- BHLH154: involved in, IMP PMID:20009022

urea transmembrane transport (biological process, GO:0071918)
- DUR3 (Urea-proton symporter DUR3): involved in, IMP PMID:22010949

vacuolar protein processing (biological process, GO:0006624)
- VPE1: involved in, IMP PMID:19933265

vacuolar transmembrane transport (biological process, GO:0034486)
- NHX1: involved in, IMP PMID:14988485

vacuole organization (biological process, GO:0007033)
- GCD1: involved in, IMP PMID:29424430

vegetative meristem growth (biological process, GO:0010448)
- FSM: involved in, IMP PMID:18538315

vegetative to reproductive phase transition of meristem (biological process, GO:0010228)
- AP2-2: involved in, IMP PMID:22003982
- AP2-3: involved in, IMP PMID:17144896; involved in, IMP PMID:22003982

vesicle-mediated transport (biological process, GO:0016192)
- CNIH1 (Protein cornichon homolog 1): involved in, IDA PMID:25750424; involved in, IDA PMID:28723420

wax biosynthetic process (biological process, GO:0010025)
- GL1-5: involved in, IDA PMID:17138699
- GL1-2: involved in, IMP PMID:19322663

xanthophyll biosynthetic process (biological process, GO:0016123)
- ZEP: involved in, IMP PMID:11244106
- Os03g0125100: involved in, IMP PMID:20852032
- MHZ4: involved in, IMP PMID:25330236

xylan biosynthetic process (biological process, GO:0045492)
- XOAT14 (Xylan O-acetyltransferase 14): involved in, IDA PMID:29569182
- XOAT13 (Xylan O-acetyltransferase 13): involved in, IDA PMID:29569182
- XOAT4 (Xylan O-acetyltransferase 4): involved in, IDA PMID:29569182
- XOAT3 (Xylan O-acetyltransferase 3): involved in, IDA PMID:29569182
- XOAT1 (Xylan O-acetyltransferase 1): involved in, IDA PMID:29569182
- XOAT12 (Xylan O-acetyltransferase 12): involved in, IDA PMID:29569182
- XOAT5 (Xylan O-acetyltransferase 5): involved in, IDA PMID:29569182
- IRX9 (Probable beta-1,4-xylosyltransferase IRX9): involved in, IDA PMID:23596448
- XOAT8 (Probable xylan O-acetyltransferase 8): involved in, IDA PMID:29569182
- XOAT2 (Xylan O-acetyltransferase 2): involved in, IDA PMID:29569182
- XOAT9 (Probable xylan O-acetyltransferase 9): involved in, IDA PMID:29569182
- XOAT10 (Probable xylan O-acetyltransferase 10): involved in, IDA PMID:29569182
- IRX14 (Probable beta-1,4-xylosyltransferase IRX14): involved in, IDA PMID:23596448; involved in, IDA PMID:24525904
- XOAT7 (Xylan O-acetyltransferase 7): involved in, IDA PMID:29569182
- GT43E (Probable beta-1,4-xylosyltransferase GT43E): involved in, IDA PMID:24525904
- XOAT6 (Xylan O-acetyltransferase 6): involved in, IDA PMID:29569182
- IRX9L (Probable beta-1,4-xylosyltransferase IRX9L): involved in, IDA PMID:23596448
- GT43A (Probable beta-1,4-xylosyltransferase GT43A): involved in, IDA PMID:24525904
- XOAT11 (Probable xylan O-acetyltransferase 11): involved in, IDA PMID:29569182

zinc ion transport (biological process, GO:0006829)
- ZIP3 (Zinc transporter 3): involved in, IDA PMID:12970480
- ZIP5 (Zinc transporter 5): involved in, IMP PMID:20419467
- ZIP8 (Zinc transporter 8): involved in, IMP PMID:20496122
- ZIP4: involved in, IGI PMID:16263903; involved in, IGI PMID:20419467; involved in, IMP PMID:17630290
- IRT1: involved in, IMP PMID:19183299
- ZIP1 (Zinc transporter 1): involved in, IDA PMID:12970480

Cajal body (cellular component, GO:0015030)
- LOC_Os03g18720 (U2 small nuclear ribonucleoprotein B''): located in, ISS

Casparian strip (cellular component, GO:0048226)
- RCN1: located in, IMP PMID:25041515
- NIP2-1: located in, IDA PMID:16572174

DNA replication factor A complex (cellular component, GO:0005662)
- RPA1B (Replication protein A 70 kDa DNA-binding subunit B): part of, IDA PMID:15978034

Golgi apparatus (cellular component, GO:0005794)
- CSLD4: located in, IDA PMID:19765235
- UAM3 (UDP-arabinopyranose mutase 3): located in, ISS
- UAM2 (Probable inactive UDP-arabinopyranose mutase 2): located in, ISS
- LOC_Os01g43520 (Neutral ceramidase): part of, IDA PMID:18547394
- UAM1 (UDP-arabinopyranose mutase 1): located in, ISS

Golgi membrane (cellular component, GO:0000139)
- XOAT14: located in, ISS; located in, ISS PMID:27864442
- XOAT13: located in, IDA PMID:27864442; located in, EXP PMID:29569182
- XOAT4: located in, ISS; located in, ISS PMID:27864442
- XOAT3: located in, ISS; located in, ISS PMID:27864442
- HKT1;3: located in, IDA PMID:25750424
- XAT2: located in, IDA PMID:22215597
- XOAT1: located in, ISS; located in, ISS PMID:27864442
- XOAT12: located in, ISS; located in, ISS PMID:27864442
- RCN11: located in, IDA PMID:26025522
- XOAT5: located in, ISS; located in, ISS PMID:27864442
- GT43H (Probable glucuronosyltransferase Os04g0103100): located in, IDA PMID:24525904
- CNIH1: located in, IDA PMID:25750424; located in, IDA PMID:28723420
- XOAT8: located in, ISS; located in, ISS PMID:27864442
- XOAT2: located in, ISS; located in, ISS PMID:27864442
- XAX1: located in, IDA PMID:23027943
- XOAT9: located in, ISS; located in, ISS PMID:27864442
- ACA7 (Calcium-transporting ATPase 7, plasma membrane-type): located in, EXP PMID:24286292
- RAB5A: located in, IDA PMID:21825104; located in, EXP PMID:21105928
- XOAT10: located in, ISS; located in, ISS PMID:27864442
- STLP5 (Sialyltransferase-like protein 5): located in, ISS
- CNIH2 (Protein cornichon homolog 2): located in, ISS
- STLP1 (Sialyltransferase-like protein 1): located in, ISS
- XAT3: located in, IDA PMID:22215597
- STLP4 (Sialyltransferase-like protein 4): located in, ISS
- XYXT1: located in, IDA PMID:29325159
- IRX14: located in, IDA PMID:24525904
- BC10: located in, IDA PMID:18939965
- XOAT7: located in, ISS; located in, ISS PMID:27864442
- STLP2 (Sialyltransferase-like protein 2): located in, ISS
- GT43E: located in, IDA PMID:24525904
- XOAT6: located in, ISS; located in, ISS PMID:27864442
- GT43A: located in, IDA PMID:24525904
- XOAT11: located in, ISS; located in, ISS PMID:27864442
- STLP3 (Sialyltransferase-like protein 3): located in, ISS

Golgi-associated vesicle (cellular component, GO:0005798)
- LOC_Os01g61710 (Coatomer subunit delta-3): located in, ISS PMID:9330910

NuRD complex (cellular component, GO:0016581)
- CDKA-2 (Cyclin-dependent kinase A-2): part of, ISS

PCNA complex (cellular component, GO:0043626)
- LOC_Os02g56130: part of, ISS

PcG protein complex (cellular component, GO:0031519)
- FIE2: part of, IDA PMID:23505380
- FIE1: part of, IDA PMID:23150632
- EMF2B: part of, IDA PMID:23505380
- EZ1: part of, IDA PMID:23150632
- CLF: part of, IDA PMID:23505380

SCF ubiquitin ligase complex (cellular component, GO:0019005)
- LOC_Os05g05800: part of, ISS
- LOC_Os11g31620: part of, ISS
- GID2: part of, IDA PMID:14756772
- LOC_Os04g32460: part of, ISS
- D3: part of, IDA PMID:28494021

U1 snRNP (cellular component, GO:0005685)
- LOC_Os05g06280 (U1 small nuclear ribonucleoprotein A): part of, ISS

U2 snRNP (cellular component, GO:0005686)
- LOC_Os03g18720: part of, ISS

actin cytoskeleton (cellular component, GO:0015629)
- KIN14Q: located in, IDA PMID:21047815; located in, IDA PMID:19561334

actin filament bundle (cellular component, GO:0032432)
- VLN4: located in, ISS
- VLN2: located in, IDA PMID:26486445
- VLN5: located in, ISS
- VLN1: located in, ISS
- VLN3: located in, IDA PMID:20807878; located in, ISS

aleurone grain membrane (cellular component, GO:0032578)
- ENODL1 (Early nodulin-like protein 1): located in, IDA PMID:15653800
- AGPEP2 (Arabinogalactan peptide 2): located in, IDA PMID:15653800
- AGPEP1 (Arabinogalactan peptide 1): located in, IDA PMID:15653800
- AGP1 (Arabinogalactan protein 1): located in, IDA PMID:15653800
- AGPEP3 (Arabinogalactan peptide 3): located in, IDA PMID:15653800
- LTPL1 (Non-specific lipid transfer protein-like 1): located in, IDA PMID:15653800

amyloplast (cellular component, GO:0009501)
- SSG4: located in, IDA PMID:24335509
- SBE1: located in, ISS PMID:8455548
- ISA3: located in, IDA PMID:21551159

anthranilate synthase complex (cellular component, GO:0005950)
- ASB1: part of, TAS PMID:15159631
- ASB2: part of, TAS PMID:15159631
- ASA2: part of, TAS PMID:15159631
- ASA1: part of, TAS PMID:15159631

apoplast (cellular component, GO:0048046)
- CLP: located in, IDA PMID:28401568
- PAO7: located in, IDA PMID:24634478
- PMEI8 (Pectinesterase inhibitor 8): located in, IDA PMID:26874295
- PMEI12 (Pectinesterase inhibitor 12): located in, IDA PMID:26874295

auxin efflux carrier complex (cellular component, GO:0009921)
- PIN3A: part of, IDA PMID:22882529
- PIN2: part of, IDA PMID:21777365
- PIN1A: part of, IMP PMID:16085936

cell periphery (cellular component, GO:0071944)
- PIN1B: located in, ISS
- CYL4: located in, IDA PMID:25974367
- PIN9: located in, ISS
- PIN3B: located in, ISS
- PIN1A: located in, ISS
- PIN5B: located in, ISS
- PIN8: located in, ISS
- PIN1C: located in, ISS
- PIN5C: located in, ISS
- PIN5A: located in, ISS
- PIN1D: located in, ISS

chiasma (cellular component, GO:0005712)
- HEI10: part of, IMP PMID:22792078; located in, IDA PMID:22792078

chloroplast (cellular component, GO:0009507)
- FLO6: located in, IDA PMID:24456533
- NIN3 (Neutral/alkaline invertase 3, chloroplastic): located in, IDA PMID:17086397
- SK2: located in, IDA PMID:15891897
- D27: located in, IDA PMID:19470589
- SNAT1: located in, IDA PMID:24134674
- PETs (Polyprotein of EF-Ts, chloroplastic): located in, ISS
- CFM3: located in, IDA PMID:18799595
- TRXM: located in, IDA PMID:18723667
- CLPB2 (Chaperone protein ClpB2, chloroplastic): located in, IDA PMID:20141629
- HDAC10: located in, IDA PMID:19505461; located in, IDA PMID:29247559
- AL1: located in, IMP PMID:27208287
- PDS: located in, ISS
- EG1: located in, IDA PMID:24647160
- CCD8B: located in, IDA PMID:17655651
- Os03g0125100: part of, IDA PMID:20852032
- SK1: located in, IDA PMID:15891897
- CRSH1 (GTP diphosphokinase CRSH1, chloroplastic): located in, IDA PMID:17938177
- KSL2: located in, IDA PMID:25824047
- MSRA4: located in, IDA PMID:19415325
- SK3: located in, IDA PMID:15891897
- FBN5: located in, IDA PMID:28751900
- LOC_Os07g46410: located in, IDA PMID:15292215
- YL1: located in, IDA PMID:27585744
- Os07g0694600: part of, IDA PMID:18487352
- LOC_Os08g07840 (DNA polymerase I A, chloroplastic): located in, IDA PMID:11917019
- MSRB1: located in, IDA PMID:19415325
- LOC_Os09g38420: located in, ISS
- Os03g0167600: part of, IDA PMID:21705642
- SNAT2: located in, IDA PMID:27121038
- SPS2: located in, IDA PMID:20421194

chloroplast envelope (cellular component, GO:0009941)
- MHZ4: located in, IDA PMID:25330236
- LIR1: located in, IDA PMID:26941088

chloroplast nucleoid (cellular component, GO:0042644)
- LOC_Os05g49220: located in, ISS

chloroplast outer membrane (cellular component, GO:0009707)
- OEP21: located in, ISS

chloroplast ribosome (cellular component, GO:0043253)
- PETs: located in, ISS

chloroplast stroma (cellular component, GO:0009570)
- LIR1: located in, IDA PMID:26941088

chloroplast thylakoid membrane (cellular component, GO:0009535)
- CAB1R: located in, ISS PMID:2649869; located in, ISS PMID:9055819; located in, ISS PMID:1392604
- CAB2R: located in, ISS PMID:2649869; located in, ISS PMID:9055819; located in, ISS PMID:1392604
- CEST: located in, IDA PMID:20876334
- LIR1: located in, IDA PMID:26941088

chloroplast thylakoid membrane protein complex (cellular component, GO:0098807)
- TROL (Protein THYLAKOID RHODANESE-LIKE, chloroplastic): part of, IDA PMID:26941088
- LFNR1 (Ferredoxin--NADP reductase, leaf isozyme 1, chloroplastic): part of, IDA PMID:26941088
- LFNR2 (Ferredoxin--NADP reductase, leaf isozyme 2, chloroplastic): part of, IDA PMID:26941088
- TIC62 (Protein TIC 62, chloroplastic): part of, IDA PMID:26941088
- LIR1: part of, IDA PMID:26941088; part of, IMP PMID:26941088

chromatin silencing complex (cellular component, GO:0005677)
- FIE2: part of, IMP PMID:23505380
- EMF2B: part of, IDA PMID:23505380
- CLF: part of, IDA PMID:23505380

chromoplast (cellular component, GO:0009509)
- PDS: located in, ISS

chromosome (cellular component, GO:0005694)
- MER3: located in, IMP PMID:22393242
- MOF (MEIOTIC F-BOX protein MOF): located in, EXP PMID:27436711
- PAIR2: located in, EXP PMID:21119003; located in, EXP PMID:16410547; located in, EXP PMID:27436711
- NBS1: located in, ISS
- PAIR3: located in, IDA PMID:21119003; located in, EXP PMID:27436711
- CRC1: located in, IDA PMID:23943860
- MSH5: located in, EXP PMID:23220939
- PTD: located in, IDA PMID:31266799
- AM1: located in, IDA PMID:21221128
- ZEP1: located in, IDA PMID:20154151; located in, EXP PMID:22393242; located in, EXP PMID:27436711
- ENL1: located in, IDA PMID:25327517
- SHOC1: located in, IDA PMID:31266799
- MRE11 (Double-strand break repair protein MRE11): located in, ISS
- HEI10: located in, IDA PMID:22792078
- ZIP4: located in, IDA PMID:22393242

chromosome, centromeric region (cellular component, GO:0000775)
- SGO1: located in, IDA PMID:21615569

chromosome, telomeric region (cellular component, GO:0000781)
- TBP1: located in, IC PMID:10811811

cortical endoplasmic reticulum (cellular component, GO:0032541)
- XA21 (Receptor kinase-like protein Xa21): located in, IDA PMID:22735448

cytoplasm (cellular component, GO:0005737)
- RBP-P: located in, IDA PMID:30190374; located in, IDA PMID:24682961
- RPL5B (Large ribosomal subunit protein uL18y): located in, ISS
- SIRP1 (E3 ubiquitin-protein ligase SIRP1): located in, EXP PMID:27118216
- BADH2: located in, IDA PMID:18599581
- RAR1: located in, IDA PMID:18257679
- NAC23: located in, IDA PMID:27872632
- MAGO1 (Protein mago nashi homolog 1): located in, ISS
- SAUR39: located in, IDA PMID:19700562
- ASMT3: located in, IDA PMID:24134674
- GW2: located in, EXP PMID:17417637
- LOC_Os02g57040 (Alcohol dehydrogenase class-3): located in, ISS
- RING454: located in, IDA PMID:40074903
- NFYC6 (Nuclear transcription factor Y subunit C-6): located in, IDA PMID:26542958
- RINO2 (Inositol-3-phosphate synthase 1): located in, ISS
- SRFP1 (E3 ubiquitin-protein ligase SRFP1): located in, EXP PMID:25667045
- ILI4: located in, IDA PMID:19648232
- TRM13: located in, IDA PMID:28369540
- LOC_Os01g46240 (Phospholipase A1-II 1): located in, ISS
- NSHB3 (Anaerobic nitrite reductase NSHB3): located in, ISS
- LOC_Os02g05330 (Eukaryotic initiation factor 4A-3): located in, IDA PMID:23732981
- NH5.1 (BTB/POZ domain and ankyrin repeat-containing protein NH5.1): located in, ISS
- UBP15 (Ubiquitin C-terminal hydrolase 15): located in, EXP PMID:30796160
- ERG3 (Elicitor-responsive protein 3): located in, IDA PMID:21756975
- NSHB4 (Anaerobic nitrite reductase NSHB4): located in, ISS
- MPK5: located in, IDA PMID:25035404
- LIC: located in, IDA PMID:22570626; located in, EXP PMID:18953406
- SRL2 (Protein SEMI-ROLLED LEAF 2): located in, EXP PMID:26873975
- MAGO2 (Protein mago nashi homolog 2): located in, ISS
- OSH1: located in, IDA PMID:29915329
- GA2OX6: located in, IDA PMID:20171575
- ADH2 (Alcohol dehydrogenase 2): located in, ISS
- HD6: located in, ISS
- LO9-177 (KxDL motif-containing protein LO9-177): located in, IDA PMID:27879391
- eIF4E: located in, ISS
- VPS9A: located in, IDA PMID:24488962
- FBA1: located in, ISS PMID:2374721
- ATG4A (Cysteine protease ATG4A): located in, ISS
- SAPK7: located in, IDA
- ARP4 (Actin-related protein 4): located in, ISS
- BZR1: located in, IDA PMID:17699623; located in, EXP PMID:30920691
- RPL11 (Large ribosomal subunit protein uL5): located in, ISS
- SPX5: located in, EXP PMID:24368504
- LOC_Os04g37660 (Probable protein phosphatase 2C 40): located in, EXP PMID:35779169
- Y14A (RNA-binding protein Y14A): located in, ISS
- CKI1: located in, ISS
- CATA: located in, IDA PMID:26900141
- NH5.2 (BTB/POZ domain and ankyrin repeat-containing protein NH5.2): located in, ISS
- SGT1: located in, IDA PMID:18257679
- RACK1A: located in, IDA PMID:18723578
- LOC_Os05g49830 (Phospholipase A1-II 6): located in, ISS
- RGA5: located in, IDA PMID:25024433
- ASR5: located in, IDA PMID:18210155; located in, EXP PMID:22676236
- SAPK4 (Serine/threonine-protein kinase SAPK4): part of, IDA PMID:18442365
- ADL1: located in, ISS
- SLC1 (Probable 2-oxoglutarate-dependent dioxygenase SLC1): located in, EXP PMID:31701152
- ATG4B (Cysteine protease ATG4B): located in, ISS
- SLC2 (Probable 2-oxoglutarate-dependent dioxygenase SLC2): located in, EXP PMID:31701152
- NFYC2: located in, IDA PMID:26542958
- NSHB2: located in, ISS
- LOC_Os03g18720: located in, ISS
- LOC_Os01g55540: located in, ISS PMID:9039500
- ADK-A: located in, ISS
- ILI5: located in, IDA PMID:27879391
- AMI1 (Amidase 1): located in, IDA PMID:27135507
- RBP-L: located in, IDA PMID:30659066
- MEL1: located in, RCA PMID:17675402
- DIS1: located in, IDA PMID:21719639
- PTD: located in, EXP PMID:30589140
- ADH1 (Alcohol dehydrogenase 1): located in, ISS
- IRO2: located in, EXP PMID:31574173
- 2ODD11 (2-oxoglutarate-dependent dioxygenase 11): located in, EXP PMID:25783167
- INP1: located in, IDA PMID:32284546
- LOC_Os01g61710: located in, ISS PMID:9330910
- LOX1.1: located in, IDA PMID:1597177; located in, IMP PMID:1597177
- SRP19 (Signal recognition particle 19 kDa protein): located in, ISS
- HD5: located in, IDA PMID:26542958
- ADK-B: located in, ISS
- CHMP1 (ESCRT-related protein CHMP1): located in, ISS
- GIF1: located in, IDA PMID:29051769
- ARGOS: located in, IDA PMID:19161943
- ASMT2: located in, IDA PMID:24134674
- NFYB8 (Nuclear transcription factor Y subunit B-8): located in, IDA PMID:26542958
- CPK24 (Calcium-dependent protein kinase 24): located in, IDA PMID:16255173
- NAL1: located in, IDA PMID:18562767
- RSS3 (Protein RICE SALT SENSITIVE 3): located in, EXP PMID:23715469
- NFYC4: located in, IDA PMID:26542958
- PHN1: located in, IDA PMID:12000455
- ARP7 (Actin-related protein 7): located in, ISS
- LOC_Os01g51360 (Phospholipase A1-II 5): located in, ISS
- MYBS1: located in, IDA PMID:22773748
- LOC_Os05g49840 (Phospholipase A1-II 7): located in, ISS
- CCR1: located in, IDA PMID:16380417
- D14L: located in, IDA PMID:26680197
- EIF4A3B (Eukaryotic initiation factor 4A-III homolog B): located in, EXP PMID:27071313
- 4CL4: located in, EXP PMID:32989851
- LOC_Os10g28030 (Acylamino-acid-releasing enzyme 2): located in, ISS
- PRXIIC (Peroxiredoxin-2C): located in, ISS
- ALDP: located in, ISS PMID:8163192
- ENL1: located in, IDA PMID:25327517
- SMOS1 (AP2-like ethylene-responsive transcription factor SMOS1): located in, EXP PMID:28100707; located in, EXP PMID:28069545
- EIF4A3A (Eukaryotic initiation factor 4A-III homolog A): located in, EXP PMID:27071313
- RPL5A (Large ribosomal subunit protein uL18z): located in, ISS
- COMT: located in, EXP PMID:26276868
- LOC_Os07g44430 (1-Cys peroxiredoxin A): located in, ISS
- GF14F (14-3-3-like protein GF14-F): located in, ISS PMID:11274449
- LOC_Os01g46370 (Phospholipase A1-II 4): located in, ISS
- HSP81-3 (Heat shock protein 81-3): located in, ISS
- CCAMK (Calcium and calcium/calmodulin-dependent serine/threonine-protein kinase): located in, EXP PMID:22869603
- PAO1: located in, IDA PMID:24105034
- NPR1: located in, IDA PMID:17309686
- KTI12: located in, ISS
- D14: located in, EXP PMID:24131983
- Y14B (RNA-binding protein Y14B): located in, ISS
- PMM (Phosphomannomutase): located in, ISS
- 2ODD19 (2-oxoglutarate-dependent dioxygenase 19): located in, EXP PMID:25783167
- SHOC1: located in, EXP PMID:30589140
- HD16: located in, ISS
- LOC_Os10g28020 (Acylamino-acid-releasing enzyme 1): located in, ISS
- BHLH3: located in, IDA PMID:22437844
- NSF: located in, ISS
- ERG1 (Elicitor-responsive protein 1): located in, EXP PMID:14529272
- GSK2: located in, IDA PMID:22685166
- GA2OX5: located in, IDA PMID:24475234
- NPR5 (BTB/POZ domain and ankyrin repeat-containing protein NPR5): located in, ISS
- BHLH6: located in, IDA PMID:33128314
- SPX3: located in, EXP PMID:19566645; located in, EXP PMID:24368504
- ASMT1: located in, IDA PMID:24134674
- PHR2: located in, EXP PMID:24692424
- OFP8: located in, IDA PMID:27332964
- 2ODD33 (Homoarginine-6-hydroxylase 2-ODD-233): located in, EXP PMID:25783167
- LOC_Os07g44440 (1-Cys peroxiredoxin B): located in, ISS
- DSP1 (Inositol diphosphatase DSP1): located in, IDA PMID:22218675
- RGA4: located in, IDA PMID:25024433
- SAPK2: located in, IDA PMID:22071266
- NSHB5 (Anaerobic nitrite reductase NSHB5): located in, ISS
- SNAT2: located in, IDA PMID:27121038
- SPX4: located in, EXP PMID:24692424
- BHLH004: located in, ISS
- NEK6 (Serine/threonine-protein kinase Nek6): located in, IDA PMID:21719639
- DJA6 (Chaperone protein dnaJ A6): located in, EXP PMID:28220688
- DSP2: located in, IDA PMID:22514699
- LOC_Os01g46250 (Phospholipase A1-II 2): located in, ISS
- NSHB1: located in, ISS

cytoskeleton (cellular component, GO:0005856)
- KIN4A: located in, IDA PMID:20444225

cytosol (cellular component, GO:0005829)
- RR3 (Two-component response regulator ORR3): located in, IDA PMID:22383541
- AGPL2: located in, IDA PMID:24747952; located in, IDA PMID:17406793
- RR5 (Two-component response regulator ORR5): located in, IDA PMID:22383541
- PYL5: located in, IDA PMID:26362328
- SPL11: located in, IDA PMID:18586868
- AHP2: located in, IDA PMID:24578505
- PYL9: located in, IDA PMID:26362328
- SAPK8: located in, IDA PMID:26491145
- RGA5: located in, EXP PMID:25024433
- MT2C: located in, IMP PMID:15220467
- YCHF1: located in, IDA PMID:20876569; located in, IDA PMID:23550829
- PP2C53: located in, IDA PMID:26491145; located in, IDA PMID:26362328
- PYL10: located in, IDA PMID:26491145; located in, IDA PMID:26362328
- GAP1: located in, IDA PMID:23550829
- LOC_Os06g14510: located in, IDA PMID:8722567; located in, ISS PMID:8722567
- LOC_Os03g56460: located in, IDA PMID:8722567
- RR29: located in, IDA PMID:22383541
- LECRKS7: located in, IDA PMID:32284546
- LOC_Os11g05110: located in, IDA PMID:21805151
- RR2 (Two-component response regulator ORR2): located in, IDA PMID:22383541
- B'KAPPA: located in, IDA PMID:31221736
- AHP1: located in, IDA PMID:24578505
- RGA4: located in, EXP PMID:25024433
- CPK7: located in, IDA PMID:15604699
- PYL3: located in, IDA PMID:26362328
- PP2C06 (Probable protein phosphatase 2C 6): located in, IDA PMID:26491145

early endosome (cellular component, GO:0005769)
- TRS130 (Trafficking protein particle complex II-specific subunit 130 homolog): located in, ISS
- TRS120 (Trafficking protein particle complex II-specific subunit 120 homolog): located in, ISS
- SCAMP1 (Secretory carrier-associated membrane protein 1): located in, IDA PMID:17209124

early endosome membrane (cellular component, GO:0031901)
- LRR1 (Leucine-rich repeat protein 1): located in, EXP PMID:19712067

elongator holoenzyme complex (cellular component, GO:0033588)
- KTI12: part of, IDA PMID:25518926

endomembrane system (cellular component, GO:0012505)
- DHHC9: located in, IDA PMID:38180963

endoplasmic reticulum (cellular component, GO:0005783)
- ACBP5 (Acyl-CoA-binding domain-containing protein 5): located in, EXP PMID:24738983
- SPP2 (Signal peptide peptidase 2): located in, IDA PMID:19688213
- GL1-5: located in, IDA PMID:17138699
- UAH: located in, ISS
- ERDJ3A (DnaJ protein ERDJ3A): located in, IDA PMID:24153418
- YUCCA8: located in, IDA PMID:17619151
- OS9 (Protein OS-9 homolog): located in, ISS
- WDL1 (GDSL esterase/lipase WDL1): located in, EXP PMID:20593223
- NAC20: located in, IDA PMID:27872632
- PKS10: located in, IDA PMID:29411094
- CKX3 (Cytokinin dehydrogenase 3): located in, EXP PMID:36031806
- RFT1: located in, EXP PMID:28254780
- ERDJ3B (DnaJ protein ERDJ3B): located in, EXP PMID:24153418
- UGT88C3: located in, IDA PMID:38475543
- ARGOS: located in, ISS
- UGLYAH: located in, ISS
- AAH: located in, ISS
- LOC_Os01g43520: part of, IDA PMID:18547394
- SPP1 (Signal peptide peptidase 1): located in, IDA PMID:19688213
- ITPK2: located in, EXP PMID:22038091
- PI4KG4: located in, IDA PMID:28254780
